Organism: Sus scrofa
Source: Gene Ontology annotations
Aspect: biological process
Evidence codes: IBA biological aspect of ancestor; IEA electronic annotation

Genes annotated directly: involved in, IEA (10):
- BAX (BCL2 associated X, apoptosis regulator)
- CASP8 (caspase 8)
- CECR2 (CECR2 histone acetyl-lysine reader)
- CIDEB (cell death inducing DFFA like effector b)
- CIDEC (cell death inducing DFFA like effector c)
- CTSD (cathepsin D)
- NFKBIZ (NFKB inhibitor zeta)
- NPR2 (natriuretic peptide receptor 2)
- STK24 (serine/threonine kinase 24)
- TAOK1 (TAO kinase 1)

Genes annotated directly: involved in, IBA; IEA (4):
- CASP3 (caspase 3)
- AIFM3 (AIF family member 3)
- BBC3 (BCL2 binding component 3)
- CASP7 (caspase 7)

Further genes annotated to more specific terms (23):
- VPS54 (VPS54 subunit of GARP complex)
- XKR4 (XK related 4)
- POU2F2 (POU class 2 homeobox 2)
- EXOG (exo/endonuclease G)
- DNASE1L3 (deoxyribonuclease 1L3)
- DICER1 (dicer 1, ribonuclease III)
- ACVR1C (activin A receptor type 1C)
- ERN2 (endoplasmic reticulum to nucleus signaling 2)
- NME1 (NME/NM23 nucleoside diphosphate kinase 1)
- TOP2A (DNA topoisomerase II alpha)
- BOK (BCL2 family apoptosis regulator BOK)
- FOXL2 (forkhead box L2)
- XKR7 (XK related 7)
- DFFB (DNA fragmentation factor subunit beta)
- BLCAP (BLCAP apoptosis inducing factor)
- XKR8 (XK related 8)
- XKR6 (XK related 6)
- ENDOG (endonuclease G)
- DFFA (DNA fragmentation factor subunit alpha)
- TRPC5 (transient receptor potential cation channel subfamily C member 5)
- DNASE2 (deoxyribonuclease 2, lysosomal)
- DNASE2B (deoxyribonuclease 2 beta)
- PLSCR1 (phospholipid scramblase 1)

GO term: execution phase of apoptosis
A stage of the apoptotic process that starts with the controlled breakdown of the cell through the action of effector caspases or other effector molecules (e.g. cathepsins, calpains etc.). Key steps of the execution phase are rounding-up of the cell, retraction of pseudopodes, reduction of cellular volume (pyknosis), chromatin condensation, nuclear fragmentation (karyorrhexis), plasma membrane blebbing and fragmentation of the cell into apoptotic bodies. When the execution phase is completed, the cell has died.
Identifier: GO:0097194
Synonyms: execution phase of apoptotic process
Parent terms: is a cellular process; part of apoptotic process
Child terms with annotated genes: cellular component disassembly involved in execution phase of apoptosis (17); phosphatidylserine exposure on apoptotic cell surface (6)
